# cellular response to ionomycin

Organism: Gallus gallus
Source: Gene Ontology annotations
Aspect: biological process
Evidence codes: IEA electronic annotation

Any process that results in a change in state or activity of a cell (in terms of movement, secretion, enzyme production, gene expression, etc.) as a result of an ionomycin stimulus.

Genes annotated directly (1):
- ZC3H12A (zinc finger CCCH-type containing 12A): involved in, IEA

Identifier: GO:1904637
Parent terms: is a cellular response to ether; is a cellular response to fatty acid; is a response to ionomycin
